# Spondyloepiphyseal dysplasia, Kimberley type

Organism: Homo sapiens
Source: Orphanet rare diseases and associated genes

Spondyloepiphyseal dysplasia, Kimberley type (SEDK) is characterized by short stature and premature degenerative arthropathy.

Associated genes (1):
- ACAN (aggrecan): disease-causing germline mutation(s), PMID:16080123

Identifier: ORPHA:93283
Parent terms: is a Spondyloepiphyseal dysplasia and spondyloepimetaphyseal dysplasia; is a Proteoglycan-related bone disorder
